Disease: congenital disorder of glycosylation Iu
Species: Rattus norvegicus
Database: Rat Genome Database disease ontology annotations
Description: A congenital disorder of glycosylation I that is characterized by respiratory distress and severe hypotonia at birth, severe global developmental delay, early-onset intractable seizures, myopathic fascies with craniofacial dysmorphism (trigonocephaly/progressive microcephaly, low anterior hairline, arched eyebrows, hypotelorism, strabismus, small nose, prominent philtrum, thin upper lip, high-arched palate, micrognathia, malocclusion), severe, congenital flexion joint contractures and elevated serum creatine kinase levels and has material basis in homozygous or compound heterozygous mutation in the DPM2 gene on chromosome 9q34.
Identifier: DOID:0080571
Synonyms: CDG1U; CDG IU; CDGIU; congenital disorder of glycosylation 1u; congenital disorder of glycosylation type 1U; congenital disorder of glycosylation, type Iu
Parent terms: is a congenital disorder of glycosylation type I; is a autosomal recessive disease
Evidence codes: ISO sequence orthology

Genes annotated directly (1):
- Dpm2 (dolichyl-phosphate mannosyltransferase subunit 2, regulatory): ISO from OMIM; ISO from ClinVar PMID:23109149
